Organism: Mus musculus
Source: Alliance of Genome Resources curated wild-type expression (part 1 of 2)
Aspect: anatomical structure

Genes expressed here (1200):
- 4930529C04Rik: (TS23, RNA in situ)
- 4930555K19Rik: (TS23, RNA in situ)
- A630001G21Rik: (TS23, RNA in situ)
- Ablim1: (TS23, RNA in situ)
- Abt1: (TS23, RNA in situ)
- Abtb3: (TS23, RNA in situ)
- Acta2: (TS25, RNA in situ)
- Actg2: (TS25, RNA in situ)
- Adgre1: (TS25, RNA in situ)
- Adh1 (alcohol dehydrogenase 1 (class I)): (TS23, RNA in situ)
- Adipor1 (adiponectin receptor 1): (TS23, RNA in situ)
- Adnp2: (TS23, RNA in situ)
- Aebp2: (TS23, RNA in situ)
- Afdn: (TS23, RNA in situ)
- Aff3: (TS23, RNA in situ)
- Aff4: (TS23, RNA in situ)
- Aggf1: (TS23, RNA in situ)
- Ahnak: (TS23, RNA in situ)
- Ahr: (TS23, RNA in situ)
- Ahrr: (TS23, RNA in situ)
- Aip: (TS23, RNA in situ)
- Akap10: (TS23, RNA in situ)
- Akap19: (TS27, RNA in situ)
- Akna: (TS23, RNA in situ)
- Akt1: (TS23, RNA in situ)
- Akt2 (Akt serine/threonine kinase 2): (TS23, RNA in situ)
- Alcam: (TS23, RNA in situ)
- Aldh1a2: (TS23, RNA in situ)
- Alx1: (TS23, RNA in situ)
- Alx3: (TS23, RNA in situ)
- Amacr: (TS23, RNA in situ)
- Amfr: (TS23, RNA in situ)
- Amhr2: (TS25, RNA in situ)
- Ankrd40: (TS23, RNA in situ)
- Anxa8: (TS23, RNA in situ)
- Apc: (TS23, RNA in situ)
- Ar: (TS25, immunohistochemistry) PMID:11735006; (TS23, RNA in situ)
- Arcn1 (archain 1): (TS23, RNA in situ)
- Arf1: (TS23, RNA in situ)
- Arfgap2: (TS23, RNA in situ)
- Arhgef12: (TS23, RNA in situ)
- Arhgef19: (TS26, RNA in situ)
- Arid1a: (TS23, RNA in situ)
- Arid2: (TS23, RNA in situ)
- Arid3a: (TS23, RNA in situ)
- Arid5b: (TS23, RNA in situ)
- Arrb1: (TS23, RNA in situ)
- Arsa: (TS23, RNA in situ)
- Ascl1: (TS23, RNA in situ)
- Ascl2: (TS23, RNA in situ)
- Atf2: (TS23, RNA in situ)
- Atf4: (TS23, RNA in situ)
- Atf6b: (TS23, RNA in situ)
- Atf7: (TS23, RNA in situ)
- Atp1a1: (TS23, RNA in situ)
- Atp1b1: (TS23, RNA in situ)
- Atp6v0e2: (TS23, RNA in situ)
- Atxn1 (ataxin 1): (TS23, RNA in situ)
- Axin2: (TS25, RNA in situ); (TS23, RNA in situ)
- Bambi: (TS23, RNA in situ)
- Bax: (TS23, RNA in situ)
- Baz1b: (TS23, RNA in situ)
- Baz2a: (TS25, RNA in situ); (TS23, RNA in situ)
- Bcl11a: (TS23, RNA in situ)
- Bcl3: (TS23, RNA in situ)
- Bcl6 (B cell leukemia/lymphoma 6): (TS23, RNA in situ)
- Bclaf1: (TS23, RNA in situ)
- Bex3: (TS23, RNA in situ)
- Bfar: (TS23, RNA in situ)
- Bhlha9: (TS23, RNA in situ)
- Bhlhe40: (TS23, RNA in situ)
- Birc3: (TS23, RNA in situ)
- Birc5: (TS23, RNA in situ)
- Birc6: (TS23, RNA in situ)
- Bmal2: (TS23, RNA in situ)
- Bmi1: (TS23, RNA in situ); (TS25, RNA in situ)
- Bmp2: (TS25, RNA in situ)
- Bmp3: (TS23, RNA in situ)
- Bmp7 (bone morphogenetic protein 7): (TS25, knock-in reporter) PMID:19159697
- Bmpr1a (bone morphogenetic protein receptor, type 1A): (TS23, RNA in situ)
- Bmyc: (TS23, RNA in situ)
- Boc: (TS23, RNA in situ)
- Bop1: (TS23, RNA in situ)
- Bptf: (TS23, RNA in situ)
- Brd1: (TS23, RNA in situ)
- Brd3: (TS23, RNA in situ)
- Brd7: (TS23, RNA in situ)
- Brd9: (TS23, RNA in situ)
- Brdt: (TS23, RNA in situ)
- Bspry: (TS23, RNA in situ)
- Btaf1: (TS23, RNA in situ)
- Btbd7: (TS23, RNA in situ)
- Btbd9: (TS23, RNA in situ)
- Btf3: (TS23, RNA in situ)
- Btn1a1: (TS23, RNA in situ)
- Btrc: (TS23, RNA in situ)
- Bud31 (BUD31 homolog): (TS23, RNA in situ)
- Bzw2: (TS23, RNA in situ)
- Cacna1b: (TS23, RNA in situ)
- Cacna1c: (TS23, RNA in situ)
- Cacna2d2: (TS23, RNA in situ)
- Cacng2: (TS23, RNA in situ)
- Cacng7 (calcium channel, voltage-dependent, gamma subunit 7): (TS23, RNA in situ)
- Cacybp: (TS23, RNA in situ)
- Calcb: (TS23, RNA in situ)
- Cand1: (TS23, RNA in situ)
- Capn15: (TS23, RNA in situ)
- Casz1: (TS23, RNA in situ)
- Cavin1: (TS23, RNA in situ)
- Cbfa2t2 (CBFA2/RUNX1 translocation partner 2): (TS23, RNA in situ)
- Cbfa2t3: (TS23, RNA in situ)
- Cblc: (TS23, RNA in situ)
- Ccl27a: (TS23, RNA in situ)
- Ccl27b: (TS23, RNA in situ)
- Ccl4 (C-C motif chemokine ligand 4): (TS23, RNA in situ)
- Ccnd2: (TS23, RNA in situ)
- Cd24a: (TS25, RNA in situ)
- Cd34: (TS27, RNA in situ); (TS25, RNA in situ)
- Cd44: (TS25, RNA in situ); (TS27, RNA in situ)
- Cdc42: (TS23, RNA in situ)
- Cdh1: (TS25, RNA in situ)
- Cdx2: (TS23, RNA in situ)
- Cebpa: (TS23, RNA in situ)
- Cers5: (TS23, RNA in situ)
- Cers6: (TS23, RNA in situ)
- Cgrrf1: (TS23, RNA in situ)
- Champ1: (TS23, RNA in situ)
- Chd1l: (TS23, RNA in situ)
- Chd3: (TS23, RNA in situ)
- Chd8: (TS23, RNA in situ)
- Chrm1: (TS23, RNA in situ)
- Chrnb2: (TS23, RNA in situ)
- Ciao1: (TS23, RNA in situ)
- Cic: (TS23, RNA in situ)
- Cirsr: (TS23, RNA in situ)
- Ciz1 (CDKN1A interacting zinc finger protein 1): (TS23, RNA in situ)
- Clip3: (TS23, RNA in situ)
- Cnbp: (TS23, RNA in situ)
- Cnn3: (TS23, RNA in situ)
- Cnot2: (TS23, RNA in situ)
- Cnot6l (CCR4-NOT transcription complex, subunit 6-like): (TS23, RNA in situ)
- Col18a1: (TS23, RNA in situ)
- Col1a2: (TS23, RNA in situ)
- Col3a1: (TS23, RNA in situ)
- Commd3: (TS23, RNA in situ)
- Cop1 (COP1, E3 ubiquitin ligase): (TS23, RNA in situ)
- Cops2: (TS23, RNA in situ)
- Cops3 (COP9 signalosome subunit 3): (TS23, RNA in situ)
- Cpq: (TS23, RNA in situ)
- Cr1l: (TS23, RNA in situ)
- Crabp1: (TS25, RNA in situ)
- Creb1: (TS23, RNA in situ)
- Creb3l1: (TS23, RNA in situ)
- Creb3l2: (TS23, RNA in situ)
- Creb3l3: (TS23, RNA in situ)
- Crip1: (TS23, RNA in situ)
- Crip2: (TS23, RNA in situ)
- Crk: (TS23, RNA in situ)
- Crlf1: (TS23, RNA in situ)
- Csf1r: (TS23, RNA in situ)
- Csnk1d: (TS23, RNA in situ)
- Csnk1e: (TS23, RNA in situ)
- Csnk1g2 (casein kinase 1, gamma 2): (TS23, RNA in situ)
- Csnk2a2: (TS23, RNA in situ)
- Csrp1: (TS23, RNA in situ)
- Csrp2: (TS23, RNA in situ)
- Ctdsp2: (TS23, RNA in situ)
- Ctsh: (TS23, RNA in situ)
- Cul5: (TS23, RNA in situ)
- Cux1: (TS23, RNA in situ)
- Cux2: (TS23, RNA in situ)
- Cx3cr1: (TS23, RNA in situ)
- Cxcl12: (TS23, RNA in situ)
- Cyfip2: (TS23, RNA in situ)
- Daam1: (TS23, RNA in situ)
- Daam2: (TS23, RNA in situ)
- Dad1: (TS23, RNA in situ)
- Daxx: (TS23, RNA in situ)
- Dbp: (TS23, RNA in situ)
- Dcp1a: (TS23, RNA in situ)
- Dcun1d1 (defective in cullin neddylation 1 domain containing 1): (TS23, RNA in situ)
- Dcun1d3: (TS23, RNA in situ)
- Dcun1d4: (TS23, RNA in situ)
- Dcun1d5: (TS23, RNA in situ)
- Ddit3: (TS23, RNA in situ)
- Ddr2 (discoidin domain receptor family, member 2): (TS25, RNA in situ)
- Dgkk (diacylglycerol kinase kappa): (TS26, immunohistochemistry) PMID:26162297
- Dido1: (TS23, RNA in situ)
- Dkk2: (TS23, RNA in situ)
- Dkk3: (TS23, RNA in situ)
- Dlx1: (TS23, RNA in situ)
- Dlx2: (TS23, RNA in situ)
- Dlx3: (TS23, RNA in situ)
- Dmrt3: (TS23, RNA in situ)
- Dmrta1: (TS23, RNA in situ)
- Dnajc21: (TS23, RNA in situ)
- Dnmt1: (TS28, RNA in situ); (TS25, RNA in situ); 4 more
- Dnmt3a: (TS27, RNA in situ); (TS23, RNA in situ); 4 more
- Dnmt3b: (TS24, RNA in situ); (TS25, RNA in situ); 1 more
- Dpf1: (TS23, RNA in situ)
- Dpf3: (TS23, RNA in situ)
- Drap1: (TS23, RNA in situ)
- Dtna: (TS23, RNA in situ)
- Dtx4: (TS23, RNA in situ)
- Dusp3: (TS23, RNA in situ)
- Duxbl1: (TS23, RNA in situ)
- Dvl3: (TS23, RNA in situ)
- E2f4 (E2F transcription factor 4): (TS23, RNA in situ)
- E2f5: (TS23, RNA in situ)
- E2f6: (TS23, RNA in situ)
- E2f7: (TS23, RNA in situ)
- Eaf2: (TS25, RNA in situ)
- Ebf2: (TS23, RNA in situ)
- Ebf3 (early B cell factor 3): (TS25, RNA in situ)
- Ebf4: (TS23, RNA in situ)
- Ednra (endothelin receptor type A): (TS23, RNA in situ)
- Ednrb: (TS23, RNA in situ)
- Eea1: (TS23, RNA in situ)
- Efnb1: (TS23, RNA in situ)
- Efnb2: (TS25, RNA in situ)
- Egln1 (egl-9 family hypoxia-inducible factor 1): (TS23, RNA in situ)
- Egr1: (TS23, RNA in situ)
- Egr3: (TS23, RNA in situ)
- Egr4: (TS23, RNA in situ)
- Ehf: (TS23, RNA in situ)
- Eif2b2: (TS23, RNA in situ)
- Eif4h: (TS23, RNA in situ)
- Elf3: (TS23, RNA in situ); (TS25, RNA in situ)
- Elf5: (TS23, RNA in situ)
- Elk1: (TS23, RNA in situ)
- Elk3: (TS23, RNA in situ)
- Elk4: (TS23, RNA in situ)
- Eloa: (TS23, RNA in situ)
- Elovl6: (TS23, RNA in situ)
- Elp5 (elongator acetyltransferase complex subunit 5): (TS23, RNA in situ)
- Ensa: (TS23, RNA in situ)
- Epas1: (TS23, RNA in situ)
- Epha1: (TS23, RNA in situ)
- Epha3: (TS25, RNA in situ); (TS23, RNA in situ)
- Epha4: (TS23, RNA in situ)
- Epha5: (TS23, RNA in situ)
- Epha7: (TS23, RNA in situ)
- Ephb4: (TS23, RNA in situ)
- Epor: (TS23, RNA in situ)
- Erbb2: (TS23, RNA in situ)
- Ercc6: (TS23, RNA in situ)
- Erf: (TS23, RNA in situ)
- Esr2: (TS23, RNA in situ)
- Esrp2: (TS23, RNA in situ)
- Esrrg: (TS23, RNA in situ); (TS25, RNA in situ)
- Esx1 (extraembryonic, spermatogenesis, homeobox 1): (TS23, RNA in situ)
- Ets1: (TS25, RNA in situ)
- Ets2: (TS23, RNA in situ)
- Etv1 (ets variant 1): (TS25, RNA in situ)
- Etv3: (TS23, RNA in situ)
- Etv6: (TS23, RNA in situ)
- Evx1: (TS23, RNA in situ)
- Exoc2: (TS23, RNA in situ)
- Eya4: (TS23, RNA in situ)
- Ezh1: (TS23, RNA in situ)
- Fas: (TS23, RNA in situ)
- Fblim1: (TS23, RNA in situ)
- Fbxo11: (TS23, RNA in situ)
- Fbxw7: (TS23, RNA in situ)
- Ferd3l: (TS23, RNA in situ)
- Fgd5: (TS23, RNA in situ)
- Fgf10: (TS25, RNA in situ)
- Fgf9: (TS25, RNA in situ)
- Fgfr1: (TS23, RNA in situ)
- Fhl1: (TS23, RNA in situ)
- Fiz1: (TS23, RNA in situ)
- Flii: (TS23, RNA in situ)
- Fosl2: (TS23, RNA in situ)
- Foxa2: (TS23, RNA in situ)
- Foxa3: (TS23, RNA in situ)
- Foxc2: (TS23, RNA in situ)
- Foxf1: (TS25, RNA in situ)
- Foxj1 (forkhead box J1): (TS23, RNA in situ)
- Foxj3: (TS23, RNA in situ)
- Foxk1: (TS23, RNA in situ)
- Foxk2: (TS23, RNA in situ)
- Foxl1: (TS23, RNA in situ)
- Foxm1: (TS23, RNA in situ)
- Foxo3: (TS23, RNA in situ)
- Foxo4: (TS23, RNA in situ)
- Foxp1: (TS23, RNA in situ)
- Foxp2: (TS23, RNA in situ)
- Foxp4: (TS23, RNA in situ)
- Frzb: (TS25, RNA in situ)
- Fst: (TS23, RNA in situ)
- Fus: (TS23, RNA in situ)
- Fut9: (TS23, RNA in situ)
- Fzd2: (TS23, RNA in situ)
- Fzd6: (TS23, RNA in situ)
- Fzd7: (TS23, RNA in situ); (TS25, RNA in situ)
- Gas2: (TS23, RNA in situ)
- Gata2: (TS25, RNA in situ); (TS23, RNA in situ)
- Gata3: (TS23, RNA in situ)
- Gata6 (GATA binding protein 6): (TS23, RNA in situ)
- Gatad2b: (TS23, RNA in situ)
- Gdf10: (TS23, RNA in situ)
- Gfra1: (TS23, RNA in situ)
- Gfra3: (TS23, RNA in situ)
- Git2 (GIT ArfGAP 2): (TS23, RNA in situ)
- Gli1: (TS23, RNA in situ)
- Gli2: (TS23, RNA in situ)
- Glis1: (TS23, RNA in situ)
- Glmn: (TS23, RNA in situ)
- Gmeb1: (TS23, RNA in situ)
- Gna11: (TS23, RNA in situ)
- Gnao1: (TS23, RNA in situ)
- Gnb5: (TS23, RNA in situ)
- Gpc3: (TS23, RNA in situ)
- Grb10: (TS23, RNA in situ)
- Grb2: (TS23, RNA in situ)
- Grhl1: (TS23, RNA in situ)
- Grhl2: (TS25, RNA in situ); (TS23, RNA in situ)
- Grik5: (TS23, RNA in situ)
- Grin2c: (TS23, RNA in situ)
- Grina: (TS23, RNA in situ)
- Gsc: (TS23, RNA in situ)
- Gsc2: (TS23, RNA in situ)
- Gsto1: (TS23, RNA in situ)
- Gstt3: (TS26, RNA in situ)
- Gsx1: (TS23, RNA in situ)
- Gsx2: (TS23, RNA in situ)
- Gtf2a1: (TS23, RNA in situ)
- Gtf2e1: (TS23, RNA in situ)
- Gtf2h3: (TS23, RNA in situ)
- Gtf2ird1 (general transcription factor II I repeat domain-containing 1): (TS23, RNA in situ)
- Gtf3c1: (TS23, RNA in situ)
- H2-D1: (TS23, RNA in situ)
- Hand2: (TS23, RNA in situ)
- Hbp1: (TS23, RNA in situ)
- Hes1: (TS23, RNA in situ)
- Hes3: (TS23, RNA in situ)
- Hes5: (TS23, RNA in situ)
- Hes6: (TS23, RNA in situ)
- Hes7: (TS23, RNA in situ)
- Hey2: (TS23, RNA in situ)
- Heyl: (TS23, RNA in situ)
- Hhex: (TS23, RNA in situ)
- Hhip: (TS23, RNA in situ)
- Hic1 (hypermethylated in cancer 1): (TS23, RNA in situ)
- Hic2: (TS23, RNA in situ)
- Hif1a: (TS23, RNA in situ)
- Hif3a: (TS23, RNA in situ)
- Hivep1: (TS23, RNA in situ)
- Hivep2: (TS23, RNA in situ)
- Hivep3: (TS23, RNA in situ)
- Hlx: (TS23, RNA in situ)
- Hmbox1: (TS23, RNA in situ)
- Hmga1: (TS23, RNA in situ)
- Hmga2: (TS23, RNA in situ)
- Hmgb1: (TS23, RNA in situ)
- Hmgb2: (TS23, RNA in situ)
- Hmgn1 (high mobility group nucleosomal binding domain 1): (TS23, RNA in situ)
- Hmgn2 (high mobility group nucleosomal binding domain 2): (TS23, RNA in situ)
- Hmgxb3: (TS23, RNA in situ)
- Hmx2: (TS23, RNA in situ)
- Hnf1a: (TS23, RNA in situ)
- Hopx: (TS23, RNA in situ)
- Hoxa10 (homeobox A10): (TS23, RNA in situ)
- Hoxa11 (homeobox A11): (TS23, RNA in situ)
- Hoxa11os: (TS23, RNA in situ)
- Hoxa13: (TS23, RNA in situ)
- Hoxa2: (TS23, RNA in situ)
- Hoxa5: (TS23, RNA in situ)
- Hoxb4: (TS23, RNA in situ)
- Hoxb6 (homeobox B6): (TS23, RNA in situ)
- Hoxc10 (homeobox C10): (TS23, RNA in situ)
- Hoxc6 (homeobox C6): (TS23, RNA in situ)
- Hoxc9: (TS23, RNA in situ)
- Hoxd10: (TS23, RNA in situ)
- Hoxd12: (TS23, RNA in situ)
- Hoxd13: (TS23, RNA in situ)
- Hr: (TS23, RNA in situ)
- Hsf1: (TS23, RNA in situ)
- Hsf4: (TS23, RNA in situ)
- Id2: (TS23, RNA in situ)
- Ifitm3: (TS23, RNA in situ)
- Ift54: (TS23, RNA in situ)
- Igbp1: (TS23, RNA in situ)
- Igf1 (insulin-like growth factor 1): (TS23, RNA in situ)
- Ikbkb: (TS23, RNA in situ)
- Ikbkg: (TS23, RNA in situ)
- Ikzf1: (TS23, RNA in situ)
- Ikzf2: (TS23, RNA in situ)
- Ikzf3: (TS23, RNA in situ)
- Ikzf4: (TS23, RNA in situ)
- Ikzf5: (TS23, RNA in situ)
- Ilf3: (TS25, RNA in situ); (TS23, RNA in situ)
- Ing2: (TS23, RNA in situ)
- Ing3: (TS23, RNA in situ)
- Ints12: (TS23, RNA in situ)
- Irf1: (TS23, RNA in situ)
- Irf3: (TS23, RNA in situ)
- Irf5: (TS23, RNA in situ)
- Irf6: (TS23, RNA in situ)
- Irx1: (TS23, RNA in situ)
- Irx2: (TS23, RNA in situ)
- Isl1: (TS23, RNA in situ)
- Itga3 (integrin alpha 3): (TS25, RNA in situ)
- Itga4: (TS25, RNA in situ)
- Itga6: (TS25, RNA in situ)
- Itpr1: (TS23, RNA in situ)
- Itpripl2 (inositol 1,4,5-triphosphate receptor interacting protein-like 2): (TS23, RNA in situ)
- Jag1: (TS25, RNA in situ)
- Jarid2: (TS23, RNA in situ)
- Junb: (TS23, RNA in situ)
- Kat2b: (TS23, RNA in situ)
- Kat6a: (TS23, RNA in situ)
- Kat6b: (TS23, RNA in situ)
- Kat7: (TS23, RNA in situ)
- Kbtbd3: (TS23, RNA in situ)
- Kbtbd8: (TS23, RNA in situ)
- Kcnk1: (TS23, RNA in situ)
- Kdelr1: (TS23, RNA in situ)
- Kdm1a: (TS24, RNA in situ); (TS26, RNA in situ); 4 more
- Kdm4a (lysine (K)-specific demethylase 4A): (TS23, RNA in situ)
- Kdm4c (lysine (K)-specific demethylase 4C): (TS23, RNA in situ)
- Kdm5a: (TS23, RNA in situ)
- Kdm5b: (TS23, RNA in situ)
- Kdm5d: (TS23, RNA in situ)
- Kdr: (TS25, RNA in situ)
- Kif1b (kinesin family member 1B): (TS23, RNA in situ)
- Kit: (TS25, RNA in situ)
- Klf1: (TS23, RNA in situ)
- Klf13: (TS23, RNA in situ)
- Klf16: (TS23, RNA in situ)
- Klf7: (TS23, RNA in situ)
- Klf9: (TS23, RNA in situ)
- Klhl12: (TS23, RNA in situ)
- Klhl21 (kelch-like 21): (TS23, RNA in situ)
- Klhl26 (kelch-like 26): (TS23, RNA in situ)
- Klhl42: (TS23, RNA in situ)
- Kmt2a: (TS23, RNA in situ)
- Kmt2c: (TS23, RNA in situ)
- Kmt5b: (TS23, RNA in situ)
- Krabd3: (TS23, RNA in situ)
- Kremen1: (TS25, RNA in situ)
- Krt14: (TS25, RNA in situ)
- Krt20: (TS25, RNA in situ)
- Krt7: (TS25, RNA in situ)
- L3mbtl1: (TS23, RNA in situ)
- Lamtor3: (TS23, RNA in situ)
- Lasp1: (TS23, RNA in situ)
- Lbx1: (TS23, RNA in situ)
- Lbx2 (ladybird homeobox 2): (TS23, RNA in situ)
- Lcor: (TS23, RNA in situ)
- Ldb3: (TS23, RNA in situ)
- Ldlr: (TS23, RNA in situ)
- Lef1: (TS25, RNA in situ)
- Limk2: (TS23, RNA in situ)
- Lims1: (TS23, RNA in situ)
- Litaf: (TS23, RNA in situ)
- Llgl1: (TS23, RNA in situ)
- Lmcd1: (TS23, RNA in situ)
- Lmo1: (TS23, RNA in situ)
- Lmo4: (TS23, RNA in situ)
- Lmo7: (TS23, RNA in situ)
- Lnx1: (TS23, RNA in situ)
- Lpar1 (lysophosphatidic acid receptor 1): (TS23, RNA in situ)
- Lrp1: (TS23, RNA in situ)
- Lrp10: (TS23, RNA in situ)
- Lrp4: (TS23, RNA in situ)
- Lrp5: (TS25, RNA in situ)
- Lrpap1: (TS23, RNA in situ)
- Lsr: (TS23, RNA in situ)
- Ltbp1: (TS23, RNA in situ)
- Ltn1: (TS23, RNA in situ)
- Lyl1: (TS23, RNA in situ)
- Mad2l1: (TS23, RNA in situ)
- Maf: (TS23, RNA in situ)
- Mafb: (TS23, RNA in situ)
- Maff: (TS23, RNA in situ)
- Mafg: (TS23, RNA in situ)
- Maml1: (TS23, RNA in situ)
- Maml3: (TS23, RNA in situ)
- Map2k2: (TS23, RNA in situ)
- Map2k7: (TS23, RNA in situ)
- Map3k12: (TS23, RNA in situ)
- Map3k4: (TS23, RNA in situ)
- Map4k2: (TS23, RNA in situ)
- Map4k3 (mitogen-activated protein kinase kinase kinase kinase 3): (TS23, RNA in situ)
- Map7: (TS23, RNA in situ)
- Mapk10 (mitogen-activated protein kinase 10): (TS23, RNA in situ)
- Mapk8ip2: (TS23, RNA in situ)
- Mapk8ip3: (TS23, RNA in situ)
- Mapk9: (TS23, RNA in situ)
- Mapkapk3 (mitogen-activated protein kinase-activated protein kinase 3): (TS23, RNA in situ)
- Maz: (TS23, RNA in situ)
- Mbd1 (methyl-CpG binding domain protein 1): (TS23, RNA in situ)
- Mbd2: (TS24, RNA in situ); (TS23, RNA in situ); 2 more
- Mbnl1: (TS23, RNA in situ)
- Mbnl3: (TS23, RNA in situ)
- Mbtps1: (TS23, RNA in situ)
- Mcrs1: (TS23, RNA in situ)
- Mdm2: (TS23, RNA in situ)
- Mecom: (TS23, RNA in situ)
- Med14: (TS23, RNA in situ)
- Med23: (TS23, RNA in situ)
- Med27: (TS23, RNA in situ)
- Med6 (mediator complex subunit 6): (TS23, RNA in situ)
- Mef2a: (TS23, RNA in situ)
- Mef2c (myocyte enhancer factor 2C): (TS23, RNA in situ)
- Mef2d: (TS23, RNA in situ)
- Mefv (Mediterranean fever): (TS23, RNA in situ)
- Meis1: (TS23, RNA in situ)
- Meis2: (TS23, RNA in situ)
- Mesp2: (TS23, RNA in situ)
- Met: (TS23, RNA in situ)
- Mettl3: (TS23, RNA in situ)
- Mga: (TS23, RNA in situ)
- Mgrn1: (TS23, RNA in situ)
- Mid2: (TS23, RNA in situ)
- Mier3: (TS23, RNA in situ)
- Mif: (TS25, RNA in situ)
- Mki67: (TS23, RNA in situ)
- Mkrn2: (TS23, RNA in situ)
- Mkx: (TS23, RNA in situ)
- Mllt6: (TS23, RNA in situ)
- Mnx1: (TS23, RNA in situ)
- Morc4: (TS23, RNA in situ)
- Morf4l1: (TS23, RNA in situ)
- Morf4l2: (TS23, RNA in situ)
- Mpzl2: (TS23, RNA in situ)
- Mrps17: (TS23, RNA in situ)
- Mrtfb: (TS23, RNA in situ)
- Ms4a6b: (TS23, RNA in situ)
- Msrb1: (TS23, RNA in situ)
- Msx1: (TS23, RNA in situ)
- Msx2: (TS23, RNA in situ)
- Mta2: (TS23, RNA in situ)
- Mtdh: (TS23, RNA in situ)
- Mterf3: (TS23, RNA in situ)
- Mtf2: (TS23, RNA in situ)
- Mxd1 (MAX dimerization protein 1): (TS23, RNA in situ)
- Mxd3 (Max dimerization protein 3): (TS23, RNA in situ)
- Mybl1 (Myb proto-oncogene like 1): (TS23, RNA in situ)
- Mybl2: (TS23, RNA in situ)
- Myc: (TS23, RNA in situ)
- Mycl: (TS23, RNA in situ)
- Mycn: (TS23, RNA in situ)
- Myl9: (TS23, RNA in situ)
- Myo5b: (TS23, RNA in situ)
- Myog: (TS23, RNA in situ)
- Myt1: (TS23, RNA in situ)
- Myt1l: (TS23, RNA in situ)
- Nab1: (TS23, RNA in situ)
- Naip6: (TS23, RNA in situ)
- Nbn: (TS23, RNA in situ)
- Ncoa1: (TS23, RNA in situ)
- Ncoa2: (TS23, RNA in situ)
- Ncoa3: (TS23, RNA in situ)
- Ncor1: (TS23, RNA in situ)
- Ncstn: (TS23, RNA in situ)
- Ndrg2 (N-myc downstream regulated gene 2): (TS23, RNA in situ)
- Ndrg3: (TS23, RNA in situ)
- Ndrg4: (TS23, RNA in situ)
- Nelfa: (TS23, RNA in situ)
- Nell1: (TS23, RNA in situ)
- Neurod4: (TS23, RNA in situ)
- Neurod6 (neurogenic differentiation 6): (TS23, RNA in situ)
- Neurog1: (TS23, RNA in situ)
- Nfatc1: (TS23, RNA in situ)
- Nfatc2: (TS23, RNA in situ)
- Nfatc4: (TS23, RNA in situ)
- Nfe2l1: (TS23, RNA in situ)
- Nfe2l2: (TS23, RNA in situ)
- Nfia: (TS23, RNA in situ)
- Nfib: (TS23, RNA in situ)
- Nfix: (TS23, RNA in situ)
- Nfkb2: (TS23, RNA in situ)
- Nfkbia: (TS23, RNA in situ)
- Nfkbie: (TS23, RNA in situ)
- Nfyb: (TS23, RNA in situ)
- Ngfr: (TS23, RNA in situ)
- Nherf1: (TS23, RNA in situ)
- Nhlh1: (TS23, RNA in situ)
- Ninj1: (TS23, RNA in situ)
- Nkx2-6: (TS23, RNA in situ)
- Nkx3-2: (TS23, RNA in situ)
- Npas4: (TS23, RNA in situ)
- Nr1h3: (TS23, RNA in situ)
- Nr1i2 (nuclear receptor subfamily 1, group I, member 2): (TS23, RNA in situ)
- Nr2f2: (TS23, RNA in situ)
- Nr2f6: (TS23, RNA in situ)
- Nr3c1: (TS23, RNA in situ)
- Nr4a1: (TS23, RNA in situ)
- Nr4a2: (TS23, RNA in situ)
- Nr6a1: (TS23, RNA in situ)
- Nrip1: (TS23, RNA in situ)
- Nsd1: (TS23, RNA in situ)
- Nsd2 (nuclear receptor binding SET domain protein 2): (TS23, RNA in situ)
- Ntn3 (netrin 3): (TS23, RNA in situ)
- Ntrk2: (TS23, RNA in situ)
- Numb: (TS23, RNA in situ)
- Nxph3: (TS23, RNA in situ)
- Ogfrl1: (TS23, RNA in situ)
- Olig2: (TS23, RNA in situ)
- Olig3: (TS23, RNA in situ)
- Onecut1: (TS23, RNA in situ)
- Onecut2: (TS23, RNA in situ)
- Onecut3: (TS23, RNA in situ)
- Osr1: (TS23, RNA in situ)
- Osr2: (TS23, RNA in situ)
- Ovol2: (TS23, RNA in situ)
- Paf1: (TS23, RNA in situ)
- Pax3: (TS23, RNA in situ)
- Pax5: (TS23, RNA in situ)
- Pax9: (TS23, RNA in situ)
- Pbx1: (TS23, RNA in situ)
- Pbx3: (TS23, RNA in situ)
- Pcbd1 (pterin 4 alpha carbinolamine dehydratase/dimerization cofactor of hepatocyte nuclear factor 1 alpha (TCF1) 1): (TS23, RNA in situ)
- Pcgf2: (TS23, RNA in situ)
- Pcsk6: (TS23, RNA in situ)
- Pdgfc (platelet-derived growth factor, C polypeptide): (TS23, RNA in situ)
- Pdgfra: (TS23, RNA in situ)
- Pdgfrb: (TS25, RNA in situ)
- Pdlim1: (TS23, RNA in situ)
- Pelo: (TS25, RNA in situ); (TS23, RNA in situ)
- Pex5: (TS23, RNA in situ)
- Pfkp: (TS23, RNA in situ)
- Pglyrp1: (TS23, RNA in situ)
- Pgr: (TS26, immunohistochemistry) PMID:17574608; (TS27, immunohistochemistry) PMID:17574608; 1 more
- Pgrmc1: (TS23, RNA in situ)
- Phb2: (TS23, RNA in situ)
- Phc1: (TS23, RNA in situ)
- Phf12: (TS23, RNA in situ)
- Phf14: (TS23, RNA in situ)
- Phf19: (TS23, RNA in situ)
- Phf2: (TS23, RNA in situ)
- Phf20: (TS23, RNA in situ)
- Phf21a: (TS23, RNA in situ)
- Phf21b: (TS23, RNA in situ)
- Phf3 (PHD finger protein 3): (TS23, RNA in situ)
- Phip: (TS23, RNA in situ)
- Phox2a: (TS23, RNA in situ)
- Phox2b: (TS23, RNA in situ)
- Phtf1: (TS23, RNA in situ)
- Pias4: (TS23, RNA in situ)
- Pik3r1: (TS23, RNA in situ)
- Pik3r3: (TS23, RNA in situ)
- Pikfyve: (TS23, RNA in situ)
- Pitx1: (TS23, RNA in situ)
- Pitx2 (paired-like homeodomain transcription factor 2): (TS23, RNA in situ)
- Pitx3: (TS23, RNA in situ)
- Piwil1: (TS23, RNA in situ)
- Pja1: (TS23, RNA in situ)
- Pkhd1l1: (TS23, RNA in situ)
- Pkig: (TS23, RNA in situ)
- Pknox2 (Pbx/knotted 1 homeobox 2): (TS23, RNA in situ)
- Plag1: (TS23, RNA in situ)
- Plagl1: (TS23, RNA in situ)
- Plcb2: (TS23, RNA in situ)
- Plcb4: (TS23, RNA in situ)
- Plxna1 (plexin A1): (TS23, RNA in situ)

Structure: urethra of female
The urethra of female (TS:23-TS:28). From TS:23 to TS:27, urethra of female is comprised of pelvic urethra of female and phallic urethra of female. At TS:28, urethra of female is comprised of pelvic urethra of female and clitoral urethra of female (syn: external urethra).
Identifier: EMAPA:28747
Parent terms: is a urethra; part of urinary system
Child terms with annotated genes: pelvic urethra of female (279); female urethral gland (2); clitoral urethra (2); phallic urethra of female (82)
